GO term: NSL complex
Organism: Gallus gallus
Source: Gene Ontology annotations
Aspect: cellular component
Evidence codes: IBA biological aspect of ancestor; IEA electronic annotation
A histone acetyltransferase complex that catalyzes the acetylation of a histone H4 lysine residues at several positions. In human, it contains the catalytic subunit MOF, NSL1/KIAA1267, NSL2/KANSL2, NSL3/KANSL3, MCRS1, PHF20, OGT1, WDR5 and HCF1.
Identifier: GO:0044545
Synonyms: non-specific lethal complex
Parent terms: is a H4 histone acetyltransferase complex

Genes annotated directly (3):
- KANSL1L (KAT8 regulatory NSL complex subunit 1 like): part of, IBA
- OGT (O-linked N-acetylglucosamine (GlcNAc) transferase): part of, IEA
- PHF20L1 (PHD finger protein 20 like 1): part of, IBA

Genes annotated directly: part of, IBA; IEA (5):
- KANSL2 (KAT8 regulatory NSL complex subunit 2)
- KANSL1 (KAT8 regulatory NSL complex subunit 1)
- KANSL3 (KAT8 regulatory NSL complex subunit 3)
- A0A8V0X885
- MCRS1 (microspherule protein 1)
